Set: MP_DISORGANIZED_MITOCHONDRIAL_CRISTAE
Species: Mus musculus
Database: MSigDB 2026.2.Mm, Mammalian Phenotype Ontology
Description: derangement of the pattern of the inward folds of the mitochondrial inner membrane
Exact source: MP:0011636

Members (23):
- Dnajc11 (DnaJ heat shock protein family (Hsp40) member C11)
- Ecsit (ECSIT signalling integrator)
- Chchd2 (coiled-coil-helix-coiled-coil-helix domain containing 2)
- Tyk2 (tyrosine kinase 2)
- Polg2 (polymerase (DNA directed), gamma 2, accessory subunit)
- Hspd1 (heat shock protein 1 (chaperonin))
- Rangrf (RAN guanine nucleotide release factor)
- Aass (aminoadipate-semialdehyde synthase)
- Cmpk2 (cytidine/uridine monophosphate kinase 2)
- Wdr81 (WD repeat domain 81)
- Hat1 (histone aminotransferase 1)
- Opa1 (OPA1, mitochondrial dynamin like GTPase)
- Zfp516 (zinc finger protein 516)
- Pten (phosphatase and tensin homolog)
- Mfn2 (mitofusin 2)
- Clpp (caseinolytic mitochondrial matrix peptidase proteolytic subunit)
- Cox14 (cytochrome c oxidase assembly protein 14)
- Gt(ROSA)26Sor (gene trap ROSA 26, Philippe Soriano)
- Rnaseh1 (ribonuclease H1)
- Tmem70 (transmembrane protein 70)
- Sod1 (superoxide dismutase 1, soluble)
- Ak2 (adenylate kinase 2)
- Tfam (transcription factor A, mitochondrial)
